Organism: Homo sapiens
Source: miEAA, NPInter mature

microRNAs (35):
hsa-miR-581 hsa-miR-548g-3p hsa-miR-2113 hsa-miR-708-3p hsa-miR-371a-3p hsa-miR-126-3p hsa-miR-205-3p hsa-miR-365a-3p hsa-miR-607 hsa-miR-617 hsa-miR-500b-5p hsa-miR-579-3p hsa-miR-556-3p hsa-miR-335-3p hsa-miR-1283 hsa-miR-3162-5p hsa-miR-502-3p hsa-miR-636 hsa-miR-376a-5p hsa-miR-3126-3p hsa-miR-218-1-3p hsa-miR-2054 hsa-miR-187-3p hsa-miR-32-3p hsa-miR-567
hsa-miR-373-3p hsa-miR-616-3p hsa-miR-101-3p hsa-miR-4312 hsa-miR-4328 hsa-miR-125a-3p hsa-miR-592 hsa-miR-362-3p hsa-miR-660-5p hsa-miR-1305

microRNA set: COG6
